GO term: antibiotic catabolic process
Species: Pseudomonas aeruginosa PAO1
Database: Gene Ontology annotations
Description: The chemical reactions and pathways resulting in the breakdown of antibiotic, a substance produced by or derived from certain fungi, bacteria, and other organisms, that can destroy or inhibit the growth of other microorganisms.
Identifier: GO:0017001
Synonyms: antibiotic breakdown; antibiotic catabolism; antibiotic degradation
Parent terms: is a catabolic process; is a antibiotic metabolic process
Child terms with annotated genes: beta-lactam antibiotic catabolic process (1)
Aspect: biological process
Evidence codes: IEA electronic annotation

Genes annotated directly (2):
- ampC (beta-lactamase): involved in, IEA
- PA0468 (hypothetical protein): involved in, IEA

Further genes annotated to more specific terms (1):
PA5542
